Set: Inflorescence_stalk
Species: Homo sapiens
Database: Enrichr library Jensen TISSUES
Set type: genes or proteins expressed in a tissue or cell type
Resource: http://tissues.jensenlab.org/

Genes (13):
- RNU12-2P (RNA, U12 small nuclear 2, pseudogene)
- ZMAT5 (zinc finger matrin-type 5)
- COL27A1 (collagen type XXVII alpha 1 chain)
- PLAGL2 (PLAG1 like zinc finger 2)
- MANBA (mannosidase beta)
- OSBPL3 (oxysterol binding protein like 3)
- PTOV1 (PTOV1 extended AT-hook containing adaptor protein)
- ALG3 (ALG3 alpha-1,3- mannosyltransferase)
- AGPS (alkylglycerone phosphate synthase)
- RNU11 (RNA, U11 small nuclear)
- VTI1B (vesicle transport through interaction with t-SNAREs 1B)
- PRR11 (proline rich 11)
- GPS1 (G protein pathway suppressor 1)
